# SMAD protein complex assembly

Organism: Homo sapiens
Source: Harmonizome dataset GO Biological Process Annotations 2023
Set type: biological process
Association: gene-biological process associations from curated gene annotations
Measurement: association by literature curation

The aggregation, arrangement and bonding together of a set of components to form a protein complex that contains SMAD proteins. (Gene Ontology, GO_0007183)

Genes (7):
EID2, FKBP1A, GARS1, SMAD2, SMAD3, SMAD4, TGFB1

Link: http://amigo.geneontology.org/amigo/term/GO_0007183
